# S-methylmethionine-homocysteine S-methyltransferase activity

Organism: Arabidopsis thaliana
Source: Gene Ontology annotations
Aspect: molecular function
Evidence codes: IEA electronic annotation

Catalysis of the reaction: S-methyl-L-methionine + L-homocysteine = 2 L-methionine + H+.

Genes annotated directly (3):
- HMT-1 (Homocysteine S-methyltransferase family protein): enables, IEA
- HMT2 (homocysteine methyltransferase 2): enables, IEA
- HMT3 (homocysteine S-methyltransferase 3): enables, IEA

Identifier: GO:0061627
Parent terms: is a S-methyltransferase activity
